Phenotype: endomembrane system morphology: abnormal
Species: Candida albicans SC5314
Database: Candida Genome Database phenotype annotations
Description: The size, shape, or appearance of components of the endomembrane system, which includes the nuclear envelope, endoplasmic reticulum, Golgi apparatus, peroxisomes, vacuoles, and endocytic and exocytic vesicles.

Genes whose perturbation gives this phenotype (8):
- ATG13: null, homozygous diploid, classical genetics, abnormal autophagosome formation within biofilms PMID:36476055
- BNI1 (formin): null, homozygous diploid, classical genetics, Spitzenkorper is enlarged PMID:16215178
- PEP12 (SNAP receptor): null, homozygous diploid, classical genetics, mutant accumulates 40-60 nm vesicles near plasma and vacuolar membranes PMID:20023068
- SEC20 (Sec20p): repressible, heterozygous diploid, classical genetics, accumulation of intracellular membranes PMID:11114899
- TCB1: null, homozygous diploid, classical genetics, aberrant formation of ER-PM contacts PMID:36445092
- TCB3: null, homozygous diploid, classical genetics, aberrant formation of ER-PM contacts PMID:36445092
- WAL1 (actin-binding protein): null, homozygous diploid, classical genetics, vesicle accumulation at germ tube tip PMID:16215178
- YPT1 (Rab family GTPase): dominant negative, heterozygous diploid, classical genetics, accumulation of intracellular secretory vesicles PMID:11429473
